Organism: Rattus norvegicus
Source: Rat Genome Database disease ontology annotations
Evidence codes: ISO sequence orthology; ISS sequence or structural similarity

Genes annotated directly (29):
- Abcc10 (ATP binding cassette subfamily C member 10): ISO from ClinVar PMID:19877282
- Abcd3 (ATP binding cassette subfamily D member 3): ISO from CTD PMID:1301993; ISO PMID:1301993 | susceptibility, ISO PMID:1301993
- Cyp27a1 (cytochrome P450, family 27, subfamily a, polypeptide 1): ISO PMID:14673138
- Frs3 (fibroblast growth factor receptor substrate 3): ISO from ClinVar PMID:19877282
- Gatad1 (GATA zinc finger domain containing 1): ISO from ClinVar PMID:10447258
- Hsd17b4 (hydroxysteroid (17-beta) dehydrogenase 4): ISO from CTD PMID:10343282
- Il2 (interleukin 2): ISO PMID:21888010
- Mad2l1bp (MAD2L1 binding protein): ISO from ClinVar PMID:19877282
- Mrps10 (mitochondrial ribosomal protein S10): ISO from ClinVar PMID:19877282
- Nr5a1 (nuclear receptor subfamily 5, group A, member 1): ISO PMID:16141001
- Pex1 (peroxisomal biogenesis factor 1): ISO from ClinVar PMID:10384394; ISO from CTD PMID:10447258; ISO from ClinVar PMID:10447258; 3 more
- Pex10 (peroxisomal biogenesis factor 10): ISO from ClinVar PMID:10527683; ISO from CTD PMID:10862081; ISO from ClinVar PMID:10862081
- Pex11b (peroxisomal biogenesis factor 11 beta): ISS from MouseDO
- Pex12 (peroxisomal biogenesis factor 12): ISO from ClinVar PMID:10527683; ISO from CTD PMID:26319495
- Pex13 (peroxisomal biogenesis factor 13): ISO from CTD PMID:10332040; ISO from ClinVar PMID:10332040
- Pex14 (peroxisomal biogenesis factor 14): ISO from CTD PMID:15146459
- Pex16 (peroxisomal biogenesis factor 16): ISO from CTD PMID:11890679; ISO from ClinVar PMID:11890679
- Pex19 (peroxisomal biogenesis factor 19): ISO from CTD PMID:10051604
- Pex2 (peroxisomal biogenesis factor 2): ISO from ClinVar PMID:10528859; ISO from CTD PMID:1546315; ISO PMID:9288097; 1 more
- Pex26 (peroxisomal biogenesis factor 26): ISO from CTD PMID:12851857
- Pex3 (peroxisomal biogenesis factor 3): ISO from ClinVar; ISO from CTD PMID:10942428
- Pex5 (peroxisomal biogenesis factor 5): ISO PMID:11583975; ISO from ClinVar PMID:18712838; ISO from ClinVar PMID:25741868; 2 more
- Pex6 (peroxisomal biogenesis factor 6): ISO from CTD PMID:10408779; ISO from ClinVar PMID:10408779
- Phyh (phytanoyl-CoA 2-hydroxylase): ISO PMID:10709665; ISO PMID:8954107
- Polh (DNA polymerase eta): ISO from ClinVar PMID:19877282
- Ppp2r5d (protein phosphatase 2, regulatory subunit B', delta): ISO from ClinVar PMID:19877282
- Ptcra (pre T-cell antigen receptor alpha): ISO from ClinVar PMID:28492532
- Scp2 (sterol carrier protein 2): ISO PMID:3555624
- Trem2 (triggering receptor expressed on myeloid cells 2): ISO from ClinVar PMID:19877282

Further genes annotated to more specific terms (2):
- Cfi (complement factor I)
- Mmut (methylmalonyl-CoA mutase)

Disease: Zellweger syndrome
A peroxisomal biogenesis disorder that is characterized by severe neurologic dysfunction, craniofacial abnormalities, and liver dysfunction, and biochemically by the absence of peroxisome and that has material basis in autosomal recessive inheritance of a mutation in the peroxisome biogenesis factor (PEX) genes.
Identifier: DOID:905
Synonyms: cerebro hepato renal syndrome; cerebrohepatorenal syndrome; congenital iron overload; PBD, ZSS; peroxisome biogenesis disorders, Zellweger syndrome spectrum; Zellweger's syndrome
Parent terms: is a autosomal recessive disease; is a peroxisomal biogenesis disorder; is a syndrome; is a liver disease; is a kidney disease; is a Metabolic Brain Diseases, Inborn; is a Multiple Abnormalities
Child terms with annotated genes: peroxisome biogenesis disorder 1A (5); peroxisome biogenesis disorder 2A (1); peroxisome biogenesis disorder 3A (1); peroxisome biogenesis disorder 4A (5); peroxisome biogenesis disorder 5A (1); peroxisome biogenesis disorder 6A (1); peroxisome biogenesis disorder 7A (1); peroxisome biogenesis disorder 8A (2); peroxisome biogenesis disorder 10A (1); peroxisome biogenesis disorder 11A (1); peroxisome biogenesis disorder 12A (1); peroxisome biogenesis disorder 13A (1); Cerebrohepatorenal Syndrome, Variant Types (1); Zellweger Leukodystrophy (2)
